Compounds and their targets, Probes & Drugs
Organism: Homo sapiens

codeinone: OPRM1 (biochemical pActivity 6.34)
PD150452: OPRM1 (biochemical pActivity 6.34); OPRK1
SR17018: OPRM1 (biochemical pActivity 6.3; cellular pActivity 7.01)
PD185116: OPRM1 (biochemical pActivity 6.46); OPRD1 (biochemical pActivity 5.55)
DELTORPHIN: OPRM1 (biochemical pActivity 6.46); OPRD1 (biochemical pActivity 8.91)
H-Dmt-Tic-(2S,3S)-beta-MeCha-Phe-NH2: OPRM1 (biochemical pActivity 6.48); OPRD1 (biochemical pActivity 8.4)
Akuammine: OPRM1 (biochemical pActivity 6.51; cellular pActivity 6.51); OPRK1 (biochemical pActivity 5.79; cellular pActivity 5.79); OPRD1 (cellular pActivity 4.99)
Norcarfentanil (hydrochloride): OPRM1 (biochemical pActivity 6.53; cellular pActivity 7.77)
ORIPAVINE: OPRM1 (biochemical pActivity 6.54)
H-Dmt-Tic-(2R,3R)-beta-MeCha-Phe-NH2: OPRM1 (biochemical pActivity 6.54); OPRD1 (biochemical pActivity 7.89)
H-Dmt-Tic-(2S,3R)-beta-MeCha-Phe-OH: OPRM1 (biochemical pActivity 6.55); OPRD1 (biochemical pActivity 8.7)
PD133111: OPRM1 (biochemical pActivity 6.55; cellular pActivity 6.48)
Tyr-Pro-Phe-Phe-N(CH3)2: OPRM1 (biochemical pActivity 6.56); OPRD1 (biochemical pActivity 5.57)
PD185744: OPRM1 (biochemical pActivity 6.56; cellular pActivity 6.75); OPRD1 (biochemical pActivity 7.46; cellular pActivity 7.3); TACR1 (cellular pActivity 10.34)
Tyr-Pro-Phg-Phe-NH2: OPRM1 (biochemical pActivity 6.57)
C[L-Phe-D-pro-L-Phe-L-trp]: OPRM1 (biochemical pActivity 6.58; cellular pActivity 6.9); OPRD1 (biochemical pActivity 5.58; cellular pActivity 5.7); OPRK1 (biochemical pActivity 7.33; cellular pActivity 7.5)
C[L-Phe-D-pro-L-Phe-D-trp]: OPRM1 (biochemical pActivity 6.59; cellular pActivity 7.6); OPRD1 (biochemical pActivity 5.38; cellular pActivity 5.54); OPRK1 (biochemical pActivity 7.66; cellular pActivity 7.64)
PD185800: OPRM1 (biochemical pActivity 6.6); OPRD1 (biochemical pActivity 5.88)
Thienyl fentanyl (hydrochloride): OPRM1 (biochemical pActivity 6.61); SIGMAR1 (biochemical pActivity 5.93)
PD185772: OPRM1 (biochemical pActivity 6.62; cellular pActivity 6.92); CCKBR (cellular pActivity 6.96); OPRD1 (biochemical pActivity 7.8; cellular pActivity 8.86)
PD133095: OPRM1 (biochemical pActivity 6.65; cellular pActivity 6.82)
MORPHICEPTIN: OPRM1 (biochemical pActivity 6.66; cellular pActivity 6.13); OPRD1 (biochemical pActivity 5.43)
Tyr-Pro-Phe-D-Phg-NH2: OPRM1 (biochemical pActivity 6.67)
H-Aba-ala-Gly-Phe-Met-OH: OPRM1 (biochemical pActivity 6.73); OPRD1 (biochemical pActivity 8.31)
PD070699: OPRM1 (biochemical pActivity 6.77); OPRD1 (biochemical pActivity 5.75)
morphinone: OPRM1 (biochemical pActivity 6.84)
N,N-dibenzyl[D-Pro-10]Dyn A-(1-11): OPRM1 (biochemical pActivity 6.89); OPRK1 (biochemical pActivity 7.37); OPRD1 (biochemical pActivity 5.56)
Tyr-Pro-Phe-Ala-Bn: OPRM1 (biochemical pActivity 6.91)
H-Dmt-Tic-NH-(CH2)6-NH-Phe-H: OPRM1 (biochemical pActivity 6.99); OPRD1 (biochemical pActivity 9.68)
b-Casomorphin (1-3) Acetate: OPRM1 (biochemical pActivity 7.06)
[Met5]-Enkephalin, amide: OPRM1 (biochemical pActivity 7.06); OPRK1 (biochemical pActivity 6.68); OPRD1 (biochemical pActivity 7.26)
ENADOLINE: OPRM1 (biochemical pActivity 7.06; cellular pActivity 7.66); OPRK1 (agonist; biochemical pActivity 9.4; cellular pActivity 10.0)
PD223078: OPRM1 (biochemical pActivity 7.09; cellular pActivity 7.69); OPRD1 (biochemical pActivity 7.69; cellular pActivity 7.09); OPRK1 (biochemical pActivity 8.8; cellular pActivity 8.94)
Tyr-Pro-Phe-Hfe-NH2: OPRM1 (biochemical pActivity 7.13)
PD179216: OPRM1 (biochemical pActivity 7.16); OPRD1 (biochemical pActivity 10.26)
H-Cdp-ser-Gly-Phe-Leu-Thr-OH: OPRM1 (biochemical pActivity 7.16); OPRD1 (biochemical pActivity 8.69)
H-Dmt-Tic-NH-(CH2)6-NH-Tic-H: OPRM1 (biochemical pActivity 7.18); OPRD1 (biochemical pActivity 10.14)
EST73502: OPRM1 (biochemical pActivity 7.19; cellular pActivity 7.28); SIGMAR1 (antagonist; biochemical pActivity 6.93)
PD133109: OPRM1 (biochemical pActivity 7.1; cellular pActivity 7.04)
MORPHICEPTIN: OPRM1 (biochemical pActivity 7.2); NPBWR1 (biochemical pActivity 6.84)
